# palea, flower

Organism: Oryza sativa
Source: Plant Cell Marker DataBase
Tissue: flower

Markers, bulk rna-seq evidence (1):
LOC4335518

Markers, experimental evidence (8):
- LOC_Os03g11614: PMID 10852934, 15208396
- LOC4330328 (MADS-box transcription factor 6-like): PMID 31806675, 31919631
- LOC4342214 (MADS-box transcription factor 15-like): PMID 31085810
- Os07g0592000: PMID 31300138
- LOC4334841 (gibberellin 20 oxidase 1-like): PMID 33450933
- LOC4324859 (rop guanine nucleotide exchange factor 7): PMID 30062598
- LOC4346133 (squamosa promoter-binding-like protein 16): PMID 30824000
- LOC4332059 (MADS-box transcription factor 1-like): PMID 31806675

Plant Ontology: PO:0009038
